Protein Synthesis: Isoleucine
Mus musculus, SMPDB, Enrichment Map gene sets

Identifier: SMP0111872
Note: members projected from human orthologs

Genes (36):
- Iars1 (isoleucyl-tRNA synthetase 1)
- Rack1 (receptor for activated C kinase 1)
- Rpl11 (ribosomal protein L11)
- Rpl13a (ribosomal protein L13A)
- Rpl17 (ribosomal protein L17)
- Rpl18 (ribosomal protein L18)
- Rpl18a (ribosomal protein L18A)
- Rpl19 (ribosomal protein L19)
- Rpl22 (ribosomal protein L22)
- Rpl23 (ribosomal protein L23)
- Rpl24 (ribosomal protein L24)
- Rpl26 (ribosomal protein L26)
- Rpl32 (ribosomal protein L32)
- Rpl37 (ribosomal protein L37)
- Rpl39 (ribosomal protein L39)
- Rpl4 (ribosomal protein L4)
- Rpl7 (ribosomal protein L7)
- Rplp1 (ribosomal protein lateral stalk subunit P1)
- Rplp2 (ribosomal protein lateral stalk subunit P2)
- Rps10 (ribosomal protein S10)
- Rps11 (ribosomal protein S11)
- Rps14 (ribosomal protein S14)
- Rps15a (ribosomal protein S15A)
- Rps16 (ribosomal protein S16)
- Rps18 (ribosomal protein S18)
- Rps19 (ribosomal protein S19)
- Rps21 (ribosomal protein S21)
- Rps25 (ribosomal protein S25)
- Rps26 (ribosomal protein S26)
- Rps27 (ribosomal protein S27)
- Rps3 (ribosomal protein S3)
- Rps4x (ribosomal protein S4, X-linked)
- Rps5 (ribosomal protein S5)
- Rps7 (ribosomal protein S7)
- Rps9 (ribosomal protein S9)
- Rpsa (ribosomal protein SA)
